ZEB2-AS1 (ZEB2 antisense RNA 1)
Homo sapiens, LncTarD

Positively regulated targets (7):
- BCL2 (BCL2 apoptosis regulator): Colon cancer, ceRNA(miR-143), cell proliferation(+);apoptosis process(-);cell cycle(+); PMID 31497237
- CRKL (CRK like proto-oncogene, adaptor protein): Colorectal cancer, ceRNA(miR-1205), epithelial to mesenchymal transition(-); PMID 31755734
- CTNNB1 (catenin beta 1): Colon cancer, cell proliferation(+);cell migration(+); PMID 31698657
- EZH2 (enhancer of zeste 2 polycomb repressive complex 2 subunit): Colorectal cancer, transcriptional regulation, cell proliferation(+);cancer progression(+); PMID 32277632
- HMGB1 (high mobility group box 1): Pancreatic cancer, ceRNA(miR-204), cell growth(+);cell invasion(+); PMID 29753015
- PGF (placental growth factor): Pre-eclampsia, ceRNA(miR-149), cancer progression;cell proliferation(-);cell invasion(-); PMID 31148230
- ZEB2 (zinc finger E-box binding homeobox 2): Urinary bladder cancer, cell invasion(+);epithelial to mesenchymal transition(+); Gastric cancer, WNT/beta-catenin signaling pathway(+);cell proliferation(+);apoptosis process(-); Triple-negative breast cancer, transcriptional regulation, cell proliferation(+);cell metastasis(+);epithelial to mesenchymal transition(+); Head and neck squamous cell carcinoma, protien stability, epithelial to mesenchymal transition(+);cell metastasis(+); PMID 26152796, 30635820, 30825262, 30950191

Negatively regulated targets (2):
- MIR27B (microRNA 27b): Urinary bladder cancer, sponge, cell proliferation(+);apoptosis process(-); PMID 28992472
- PTEN (phosphatase and tensin homolog): Non-small cell lung cancer, interact with protein, cell proliferation(+);cell migration(+);cell invasion(+); PMID 31695021
